# DNA Repair-Deficiency Disorders

Organism: Homo sapiens
Source: Harmonizome dataset HuGE Navigator Gene-Phenotype Associations
Set type: phenotype
Association: gene-phenotype associations by automated GWAS curation
Measurement: genetic association by text-mining

Genes (7):
- BRAF (B-Raf proto-oncogene, serine/threonine kinase)
- ERCC3 (ERCC excision repair 3, TFIIH core complex helicase subunit)
- KRAS (KRas proto-oncogene, GTPase)
- MSH6 (mutS homolog 6)
- NBN (nibrin)
- RAD51 (RAD51 recombinase)
- XRCC2 (X-ray repair cross complementing 2)
